Disease: Familial multiple meningioma
Species: Homo sapiens
Database: Orphanet rare diseases and associated genes
Description: Familial multiple meningioma is a rare, benign neoplasm of the central nervous system characterized by the development of multiple or, rarely, solitary meningiomas in two or more blood relatives, without other apparent syndromic manifestations. Depending on the localization, growth rate and size of the tumors, patients can present with subtle, gradually worsening or abrupt and severe neurological compromise or can be completely asymptomatic.
Identifier: ORPHA:263662
Parent terms: is a Tumor of meninges

Associated genes (5):
- SMARCE1 (SWI/SNF related BAF chromatin remodeling complex subunit E1): disease-causing germline mutation(s) (loss of function), PMID:23377182
- MN1 (MN1 proto-oncogene, transcriptional regulator): candidate gene tested, (not yet assessed)
- PDGFB (platelet derived growth factor subunit B): candidate gene tested, (not yet assessed) PMID:3969118
- SUFU (SUFU negative regulator of hedgehog signaling): major susceptibility factor, PMID:22958902
- SMARCB1 (SWI/SNF related BAF chromatin remodeling complex subunit B1): disease-causing germline mutation(s), PMID:20930055
